Gene list: Mental retardation X-linked dysmorphism
Species: Homo sapiens
Database: Enrichr library Rare Diseases AutoRIF Gene Lists
Set type: genes associated with a disease
Resource: https://amp.pharm.mssm.edu/geneshot/

Genes (123):
ABCD1, ABCD2, AFF2, AFP, AGO2, AMN, APP, ARC, ARX, ATL1, ATP7A, ATR, ATRX, ATXN1, BAD, BCOR, BDNF, C9orf72, CA1, CA2, CA3, CARS1, CASK, CDKL5, CFTR,
CGGBP1, CHAT, COIL, COL4A5, CRK, CUL4B, CYFIP1, DCX, DLG4, DMD, DROSHA, EIF4E, ERG, F8, F9, FGD1, FGG, FLNA, FMR1, FOS, FOXG1, FRY, FXR1, FXR2, G6PD,
GAA, GAL, GAN, GRM5, GSK3B, HNRNPA2B1, HPRT1, HTT, IDS, IL1RAPL1, KIT, L1CAM, LAMP2, MAL, MAP1B, MBNL1, MECP2, MED12, MID1, MMP9, MSH2, MSH3, MTOR, MYC, NDP,
NIPBL, NR0B1, NTM, OCRL, OFD1, OPHN1, PAFAH1B1, PAK3, PCDH19, PDHA1, PGD, PHF6, PHF8, PIP, POLE, POMC, PQBP1, PRKD1, PRKN, PSD, PTEN, PTER, PTPN5, RAC1, RAN,
RELN, RHO, RHOA, RPS6KA3, SCD, SHANK1, SHANK3, SLC16A2, SLC6A8, SLC9A6, SMS, SOX2, SOX3, SP1, SRY, ST14, STS, TCF4, TUBA1A, UBE3A, VCX, XG, YWHAE
